# Sox2 (SRY (sex determining region Y)-box 2) (part 8 of 8)

Organism: Mus musculus
Source: UniBind robust binding sites
Method: ChIP-seq peaks with a well-placed motif match, within 1000 bases of a transcription start site; from most of the collection's experiments

Genes with a site, most supported first, continued:
Oprl1, 1110015O18Rik, Gm6140, 2700069I18Rik, Gm23592, ENSMUSG00000103399, ENSMUSG00000088229, Gm16337, ENSMUSG00000102834, Gm10745, ENSMUSG00000084684, Gm8955, Gm37836, Gm25863, Gm37317, Trim55, Gm18864, Hps3, Agtr1b, Gm17935, Gm37573, ENSMUSG00000102186, Tnik, Eif5a2, 1700112D23Rik,
Gm38362, Gm15462, Sec62, Phc3, Mir7008, Gm38025, Gm37123, Zfp639, Gm37592, Usp13, Gm37398, Ttc14, Gm43668, ENSMUSG00000105222, Gm21388, Atp11b, Exosc9, Bbs7, Gm12534, Gm12564, ENSMUSG00000081093, Gm43820, Gm26404, ENSMUSG00000087457, Gm43821,
ENSMUSG00000105516, ENSMUSG00000086181, Gm42436, Gm7899, Gm37533, Mir6379, ENSMUSG00000065381, Gm37199, ENSMUSG00000103012, Gm38160, Gm37968, Gm37342, Gm10728, Gm20402, Lhfpl6, Gm42901, Gm42898, Gm43805, Gm43472, ENSMUSG00000105481, Frem2, Smad9, Rfxap, Ccna1, 4931419H13Rik,
Gm42840, Gm17951, 1700007F19Rik, ENSMUSG00000104586, Mindy4b-ps, Igsf10, Gm38186, Gm37589, Gm38326, P2ry1, Dhx36, Gm9701, A330015K06Rik, Gm5847, Gm17952, Lxn, Gm20691, Mir15b, Mir16-2, Gm37558, Arl14, Gm17214, Sptssb, Gm37685, Fstl5,
Gm17953, Gm24150, Spmip2, Ppid, ENSMUSG00000103181, Gria2, Npy2r, Fgb, ENSMUSG00000074513, Gm38313, ENSMUSG00000089077, Gm27811, Lrba, Mab21l2, Etv3, Mettl25b, Isg20l2, ENSMUSG00000097428, Gm3764, Paqr6, Sema4a, ENSMUSG00000074479, ENSMUSG00000104333, ENSMUSG00000065236, Ash1l,
Dap3, ENSMUSG00000095712, ENSMUSG00000105654, Kcnn3, She, Gm16540, Cfap141, Slc39a1, Dennd4b, ENSMUSG00000105350, S100a8, Gm43735, Sprr2b, Ivl, Smcp, Lce1b, ENSMUSG00000104135, Gm29950, Gm5773, Them5, Gm38411, ENSMUSG00000097515, Gm42463, Gm43774, Gm15264,
ENSMUSG00000084846, Anxa9, Gm5070, Gm43436, Gm22027, ENSMUSG00000098392, Pias3, Gm24435, Gm42820, Hsd3b5, Hsd3b2, Hsd3b3, Hsd3b6, ENSMUSG00000106227, Ttf2, Ngf, Tspan2, Tspan2os, Sike1, Gm43149, Gm15471, Phtf1, Phtf1os, Gm43259, Magi3,
ENSMUSG00000104973, Gm29561, Gm24223, Rhoc, Gm42659, Wnt2b, 4930564D02Rik, Ddx20, Gm43848, Gm42721, ENSMUSG00000105051, Chia1, Chil4, Kcna2, Lamtor5, Gm43233, ENSMUSG00000049231, Gm12500, Gm12524, Amigo1, Psma5, ENSMUSG00000085102, Gm12523, Aknad1, Prpf38b,
Slc25a54, ENSMUSG00000105638, ENSMUSG00000105509, ENSMUSG00000105588, Col11a1, Olfm3, Gm18429, Mir669n, Gpr88, Slc72a1, ENSMUSG00000106125, ENSMUSG00000092666, Gm43410, Gm43300, Slc44a3, A730020M07Rik, Arhgap29, Abca4, Dnttip2, ENSMUSG00000106376, ENSMUSG00000096544, Camk2d, Gm43006, Gm42515, Gm42969,
ENSMUSG00000104888, ENSMUSG00000088537, Gm43653, Pou5f1-rs4, Pla2g12a, Gm42663, Col25a1, Gm43211, Gm36520, ENSMUSG00000104579, ENSMUSG00000106313, Gm42874, Gm42873, Arhgef38, Tet2, ENSMUSG00000097031, Manba, Gm40155, Lamtor3, Gm43689, Dapp1, Gm43691, Gm19166, Pkn2, Gm43646,
ENSMUSG00000105923, Gm33758, ENSMUSG00000106361, ENSMUSG00000105619, Rpl36a-ps2, 2410004B18Rik, Syde2, Mcoln2, Ctbs, Ttll7, Gm43473, Gm2860, Gm31739, ENSMUSG00000064731, Gm24494, Acadm, Gm38139, Gm37890, Gm42947, Mir186, Lrrc7, Rpe65, AI838599, ENSMUSG00000081660, Tmem68,
Tgs1, Lyn, ENSMUSG00000055216, Uba52rt, Sdr16c6, Penk, ENSMUSG00000085996, Gm11782, Ubxn2b, Clvs1, Gdf6, Gem, Gm11841, Gm11846, ENSMUSG00000086227, Gm11825, Gm11823, Tmem64, ENSMUSG00000084190, Osgin2, ENSMUSG00000084408, Gm11874, Mmp16, Gm12393, ENSMUSG00000086071,
Gm11873, ENSMUSG00000107859, ENSMUSG00000099150, Fut9, ENSMUSG00000081985, Gm11901, Gm11924, Bach2os, Pm20d2, Slc35a1, Cfap206, Smim8, ENSMUSG00000082367, ENSMUSG00000082709, Lingo2, ENSMUSG00000084352, Bag1, Chmp5, Aqp7, Ubap2, Galt, Il11ra1, Arhgef39, Msmp, Fam221b,
Tmem8b, Or13e8, Gm12503, Melk, Trmt10b, Dcaf10, Shb, ENSMUSG00000084199, Gm12423, Cavin4, Gm26424, ENSMUSG00000087958, Gm23043, Gm22042, Gm12465, Nipsnap3a, Lexis1, 4930522O17Rik, ENSMUSG00000083735, Tmem38b, n-R5s185, Gm25687, Rad23b, ENSMUSG00000084144, Gm12507,
Elp1, Abitram, Mir32, Gm22300, ENSMUSG00000073846, Musk, ENSMUSG00000083834, Zkscan16, Gm12593, Rpsa-ps11, Ugcg, ENSMUSG00000073843, Zfp37, Rnf183, Ambp, Tnfsf8, Pappa, Brinp1, Gm11221, Rasef, ENSMUSG00000083224, Gm11244, B230208B08Rik, ENSMUSG00000083385, ENSMUSG00000087540,
ENSMUSG00000084718, Gm11268, ENSMUSG00000087592, Gm11413, Gm25899, Cntln, Gm12600, Gm12631, Ifnb1, Ifna13, ENSMUSG00000094498, Gm13284, Mir31, ENSMUSG00000083377, ENSMUSG00000085835, ENSMUSG00000084939, Gm20651, Cyp2j7-ps1, ENSMUSG00000048747, ENSMUSG00000104479, ENSMUSG00000087332, Foxd3, Gm12706, ENSMUSG00000081553, Raver2,
Jak1, C130073F10Rik, Mier1, Gm44037, Tmem61, Pars2, Glis1, Podn, Zyg11a, Cc2d1b, Gm12743, 3110021N24Rik, 8030443G20Rik, ENSMUSG00000088285, ENSMUSG00000088014, Ttc39a, Ttc39aos1, Rnf11, Skint9, Faah, Lrrc41, Uqcrh, Rad54l, ENSMUSG00000082592, Prdx1,
Eif2b3, Gm12828, B4galt2, Gm12841, Atp6v0b, Lao1, Svbp, Frg2f1, Bmp8b, ENSMUSG00000089588, ENSMUSG00000086087, 1700021L23Rik, Pou3f1, ENSMUSG00000098760, Gm40244, Grik3, ENSMUSG00000082062, ENSMUSG00000094403, Adprs, Clspn, Psmb2, Gm25604, Gm12940, Dlgap3, Gm15906,
Gm12979, Gm23845, Hcrtr1, Zcchc17, ENSMUSG00000095119, ENSMUSG00000087451, ENSMUSG00000070717, Gmeb1, Snhg12, Trnau1ap, Gm17300, Xkr8, Gm22767, ENSMUSG00000087911, Kdf1, Sfn, Dhdds, Ubxn11, Sh3bgrl3, Extl1, Aunip, Rhd, ENSMUSG00000088179, Alpl, ENSMUSG00000085823,
ENSMUSG00000083326, Ubxn10, Gm13030, Pla2g2e, Gm16287, ENSMUSG00000083404, Iffo2, Arhgef10l, Padi4, Srarp, Tmem82, Rsc1a1, Casp9, Gm13059, 4930455G09Rik, Gm13052, Gm22039, Lrrc38, Tnfrsf1b, Tnfrsf8, Gm13223, Smarca5-ps, Zfp990, LOC118568704, Gm13222,
Zfp268, ENSMUSG00000094417, ENSMUSG00000073716, ENSMUSG00000093919, Gm13140, Zfp991, ENSMUSG00000082176, ENSMUSG00000087207, Gm13135, Zfp988, Zfp982, 2510039O18Rik, ENSMUSG00000083473, ENSMUSG00000078494, Gm13206, Ubiad1, Ciroz, ENSMUSG00000086606, Dffa, Ube4bos2, Tmem201, Slc25a33, H6pd, Slc2a7, Tnfrsf9,
Gm37141, Hes2, ENSMUSG00000081544, Rnf207, Gm13645, Tprg1l, Megf6, Arhgef16, Gm13133, Mmel1, ENSMUSG00000087437, Tnfrsf14, Pex10, Rer1, Morn1, Gnb1, Fndc10, Tmem278, Aurkaip1, AW011738, Fam133b, Gm43017, ENSMUSG00000065044, ENSMUSG00000083921, Gm22897,
ENSMUSG00000106272, Gm43623, Cldn12, Gm43219, Gm42718, Gm42686, Crot, ENSMUSG00000099209, Gm37153, Elapor2, Gm15734, ENSMUSG00000105173, ENSMUSG00000094310, Gm42676, Gm21190, Speer4cos, Gm42452, Gm43490, Cdhr17, Gm25335, Rpl31-ps21, Fam185a, Ccdc146, ENSMUSG00000105766, A930003O13Rik,
ENSMUSG00000088359, Gm43566, Snhg26, Nup42, Fastk, Tmub1, ENSMUSG00000105858, ENSMUSG00000067719, Chpf2, 1700022A21Rik, Prkag2os2, Gm19088, ENSMUSG00000054116, Gm20432, ENSMUSG00000090671, Gm43433, En2, ENSMUSG00000089975, ENSMUSG00000088150, ENSMUSG00000053121, ENSMUSG00000106558, Slc35f6, Mir5625, Gm43808, Ost4,
Khk, Krtcap3, AI839979, Mir3473e, Depdc5, ENSMUSG00000081618, Uvssa, Slbp, ENSMUSG00000106834, Fgfr3, Tnip2, Htt, Gm43377, Gm15650, Psapl1, Tada2b, Cfap184, Gm26647, Cytl1, Gm26560, Slc2a9, ENSMUSG00000106851, ENSMUSG00000107193, Gm43023, Gm16014,
Gm16015, ENSMUSG00000105519, Ldb2, D5Ertd615e, Lap3, Gm42919, Gm43318, ENSMUSG00000093490, Gm43670, ENSMUSG00000105020, ENSMUSG00000095857, Gm43178, ENSMUSG00000088981, Gm43179, Sepsecs, ENSMUSG00000106808, Stim2, ENSMUSG00000083902, Gm42977, Gm42479, Gm42640, Gm43045, Gm15823, Gm43794, ENSMUSG00000080601,
ENSMUSG00000106925, Shisa3, ENSMUSG00000106947, Gm42735, Gm42466, ENSMUSG00000107257, Gabrb1, ENSMUSG00000105489, ENSMUSG00000093400, Slc10a4-ps, Cnga1, Tec, Zar1-ps, Gm42668, Gm42732, ENSMUSG00000107272, Sgcb, Gm43799, Gm43417, Rasl11b, ENSMUSG00000107009, ENSMUSG00000085657, Chic2, Gm18345, Gm28865,
ENSMUSG00000088783, Pdcl2, 4930432L08Rik, Nmu, Spmap2l, Gm34648, Gm22974, Tecrl, Ugt2b34, Gm24121, ENSMUSG00000105240, ENSMUSG00000105897, Sult1e1, Odam, Gm11116, Gm7048, Grsf1, Gm6366, Adamts3, Gm9958, Ppbp, Gm43085, Gm19619, Odaph, Cdkl2,
Nup54, Gm33100, ENSMUSG00000045238, Cfap299, Vamp9, Gpat3, Gm43787, ENSMUSG00000106586, 4930429D17Rik, Gm42620, ENSMUSG00000088474, Slc10a6, ENSMUSG00000106392, ENSMUSG00000106438, Gm43818, Zfp326, Gm43423, Btbd8, Ube2d2b, ENSMUSG00000072769, Tmem271rt, Cplx1, Dgkq, Zfp605, Gm42778,
Gm43676, Gm42489, Miat, ENSMUSG00000065320, Gm42789, ENSMUSG00000107256, Gm9936, ENSMUSG00000086054, Hnf1aos2, Srsf9, Mir7029, ENSMUSG00000086055, Ccdc60, Gm42853, ENSMUSG00000041512, Vsig10, ENSMUSG00000072688, Rfc5, ENSMUSG00000086075, Gm9754, ENSMUSG00000089248, Gm43788, Gm31314, Gm5563, Sdsl,
Plbd2, Gm42657, Rasal1, Gm15749, Gm42917, Naa25, Aldh2, Gm42879, Ccdc63, Pptc7, Fam216a, Gpn3, Gm22965, Orai1, ENSMUSG00000106555, Morn3, ENSMUSG00000104830, Rpl31-ps6, Diablo, Gm24840, Gm42651, Gm37939, Vps37b, ENSMUSG00000106261, Abcb9,
Arl6ip4, Ddx55, ENSMUSG00000098350, Tmem132d, Piwil1, ENSMUSG00000105483, Mmp17, Gm6139, Zfp11, Snora15, Phkg1, Gm42986, Tpst1, Ndufa12-ps, Gm42897, Gm42440, Gm42993, Gm28616, Rfc2, Lat2, Gm43372, ENSMUSG00000106913, Srrm3, ENSMUSG00000086220, Col26a1,
Ift22, Cldn15, ENSMUSG00000098131, Trim56, Ufsp1, Mir8116, Epo, Gnb2, Nyap1, Zcwpw1, Pilrb1, ENSMUSG00000106478, Pilrb2, Gm43495, Gm15502, Gm43493, Lamtor4, ENSMUSG00000092916, 6330403L08Rik, C130050O18Rik, Zfand2a, Ints1, ENSMUSG00000087606, Gm43195, Snx8,
Chst12, Grifin, Iqce, Brat1, Gm43708, ENSMUSG00000105714, Gm43397, Daglb, Gm42502, Usp42, Gm42503, ENSMUSG00000093856, Tecpr1, Gm43267, Dmrt1i, Gm15709, Nptx2, Gm23995, Zfp655, ENSMUSG00000106473, 1700001J03Rik, 4930573C15Rik, Mtif3, Plut, Cdx2,
ENSMUSG00000057157, Pomp, Gm15721, 8430423G03Rik, Gm15411, Uspl1, Mm2pr, Gm43332, Gm20488, Gm43152, Gm42531, ENSMUSG00000054622, Gm42906, Gm42642, ENSMUSG00000106734, Gngt1, Gmfg-ps, Gm26736, 1700019G24Rik, Dlx6os1, ENSMUSG00000098326, Gm44046, Gm44048, Gm43961, Rpa3,
Umad1, Gm45062, Gm16043, Ica1, Gm8744, ENSMUSG00000065030, Vwde, Gm43924, Gm43990, Cav2, Gm29591, Capza2, ENSMUSG00000098567, ENSMUSG00000098767, ENSMUSG00000099244, ENSMUSG00000098988, Gm13899, Gm26738, Gm15592, Gm15594, Gm22828, Gm26373, Kcnd2, Fam3c, Gm8930,
Gm8945, Hyal6, Hyal4, ENSMUSG00000107127, Gm37940, Garin1a, ENSMUSG00000104796, Atp6v1f, Gm13717, Gm24536, Gm13725, Mir182, 1700012C14Rik, ENSMUSG00000086542, Copg2, ENSMUSG00000085321, Klf14, 2210408F21Rik, Mkln1, Mkln1os, Gm13862, Tmem140, Cnot4, Nup205, ENSMUSG00000106836,
Rab19, 8030453O22Rik, Dennd2a, Adck2, Tmem178b, Prss37, Mgam, Trbv2, ENSMUSG00000076479, Prss1l, ENSMUSG00000107543, Tmem139, Fam131b, Or2r3, ENSMUSG00000089061, Gm43887, Gm18484, ENSMUSG00000107853, Gm25283, Rpl31-ps7, Zfp786, Gm44041, Zfp282, Gm6443, Zfp746,
ENSMUSG00000095526, Gm7932, Malsu1, ENSMUSG00000107727, Gm43980, Gm44109, Hoxa7, Hoxa13, ENSMUSG00000098484, Hottip, ENSMUSG00000099173, ENSMUSG00000099229, ENSMUSG00000098538, ENSMUSG00000087670, Gm34358, Aqp1, Gm44049, Vmn1r5, Vmn1r-ps10, Vmn1r-ps11, ENSMUSG00000107678, Vmn1r26, Gm43994, Nap1l5, BB365896,
Gm45060, Gm43893, ENSMUSG00000097924, Gm43896, Gm44088, Gm44072, ENSMUSG00000086176, Gm44058, 2610300M13Rik, Vmn1r37, ENSMUSG00000107869, Gm44052, Serbp1, Il12rb2, Igkv14-134-1, Gm18980, Igkv14-126-1, Gm43007, Gm42612, Igkv1-88, Gm42543, Igkv4-83, Igkv4-59, Igkv5-40-1, Igkv6-32,
ENSMUSG00000079230, Chmp3, ENSMUSG00000107406, Reep1, ENSMUSG00000108371, Tmem150a, Gm38114, Gm44126, Lrrtm1, Gm44435, Ctnna2, Gm44255, Reg2, ENSMUSG00000086739, Gcfc2, Mrpl19, Gm20383, Gm15864, Gm32591, 2310069B03Rik, Sema4f, Gm43981, Gm43985, Aup1, Htra2,
Dqx1, Tlx2, Pcgf1, 1700003E16Rik, Wdr54, Mthfd2, Gm43890, Gm7424, Gm10445, ENSMUSG00000072950, ENSMUSG00000040078, Nat8f1, A430078I02Rik, Gm44369, Gm44415, Gkn3, Arhgap25, Gm44198, ENSMUSG00000108118, ENSMUSG00000108227, Rab7, Kbtbd12, Mgll, ENSMUSG00000097730, Gm44178,
Vmn1r40, Klf15, Nup210, 4930590J08Rik, ENSMUSG00000087317, Mrps25, ENSMUSG00000097462, Gm44181, Gm5881, Eogt, Gm44065, Gxylt2, Ppp4r2, ENSMUSG00000108074, ENSMUSG00000108076, Pdzrn3, ENSMUSG00000098494, Lrrn1, Gm38167, Bhlhe40, 0610040F04Rik, Grm7, ENSMUSG00000044574, Gm44336, ENSMUSG00000099205,
Mtmr14, Cpne9, Ogg1, Gm15492, Tada3, Arpc4, Emc3, Fancd2, Irak2, Pparg, Gm44079, Mkrn2os, ENSMUSG00000108204, Mir7660, Gm44206, ENSMUSG00000082474, Gm44237, Gm44154, Gm43930, ENSMUSG00000071237, Zfp239, Csgalnact2, Dcp1b, Tmem121b, Bcl2l13,
Bid, Usp18, Iqsec3, Mug5, ENSMUSG00000108090, 1700063H04Rik, Gm16557, ENSMUSG00000107066, Gm26826, Clec4a1, Clec4n, Clec4d, Gm22763, C1s1, C1rb, Atn1, Gpr162, ENSMUSG00000055818, Ptms, Cops7a, Chd4, Nop2, Tapbpl, Gm24947, Dyrk4,
Tigar, 9330179D12Rik, Ccnd2, Gm43633, Nrip2, Gm15862, Clec2g, Gm44120, Gm44525, Magohb, Gm44958, Gm18688, Tas2r104, Gm44727, Gm44726, Prh1, Tas2r120, Tas2r117, Gm44142, Tas2r103, Gm44247, Gm5886, ENSMUSG00000107771, Gm43982, ENSMUSG00000107728,
Mansc1, Gm44366, Ddx47, Gm44274, ENSMUSG00000082691, Gm50630, Grin2b, Gm26653, A830011K09Rik, ENSMUSG00000089558, ENSMUSG00000107572, Gm11077, Slco1c1, Slco1a7, Slco1a1, Gm31108, Gm23272, Gm15720, Itpr2, Fgfr1op2, Ints13, 4930479D17Rik, Bmal2, Gm44085, ENSMUSG00000107793,
Ergic2, 4732416N19Rik, ENSMUSG00000063171, Gm15781, Gm49058, ENSMUSG00000083351, Bicd1, Gm20553, Tfpt, Prpf31, Tnni3, Ptprh, Tmem238, Shisa7, Nat14, Zfp580, Ccdc106, Gm15510, Zfp667, ENSMUSG00000109080, Zfp582, Gm16306, Smim17, Or10am5, Gm3912,
ENSMUSG00000110139, ENSMUSG00000092447, Gm18193, Zscan4d, Zscan4-ps3, Gm6929, ENSMUSG00000110292, Gm45498, Vmn1r83, Vmn1r-ps67, Chmp2a, Vmn1r85, Gm4270, Rps8-ps4, ENSMUSG00000099744, Nlrp5-ps, Obox4-ps29, Crxos, ENSMUSG00000109984, Zfp541, Kptn, C5ar2, Npas1, Prkd2, Pnma8a,
Gm44613, ENSMUSG00000108374, ENSMUSG00000076332, Psg25, Nova2, Irf2bp1, Rsph6a, Gipr, Mir330, Ercc2, Nkpd1, Apoc1, Cblc, Zfp114, Zfp111, Zfp93, Zfp94, ENSMUSG00000118562, ENSMUSG00000088354, Kcnn4, Pinlyp, Xrcc1, Ethe1, Zfp575, Lypd3,
ENSMUSG00000097215, Cd79a, B9d2, ENSMUSG00000084974, Shkbp1, Sertad3, Zfp850, Fcgbpl1, Fbl, ENSMUSG00000109015, Gm44709, Gm6518, ENSMUSG00000108925, Capn12, Actn4, Ppp1r14a, Dpf1, ENSMUSG00000100111, Zfp30, Zfp940, Gm26554, ENSMUSG00000083669, Zfp82, ENSMUSG00000108926, Sdhaf1,
Hcst, Krtdap, Gm17077, Fxyd5, Fxyd3, ENSMUSG00000104113, Gm12783, Gm12778, Gpi1, Gm44837, Gm35611, ENSMUSG00000108575, Slc7a10, Gpatch1, Nudt19, Ankrd27, Rgs9bp, Zfp507, E130304I02Rik, Tshz3, ENSMUSG00000089273, Ccne1, ENSMUSG00000101195, ENSMUSG00000092538, Vmn2r-ps58,
Gm2381, Gm17768, Iglon5, Cd33, Gm44707, Gm26247, Lrrc4b, Mybpc2, 2310016G11Rik, Rcn3, Gm45669, Mir150, ENSMUSG00000110279, Snord32a, ENSMUSG00000065628, Snord34, Mir5121, Kash5, Ppfia3, Mtag2, Gm45619, Dhdh, Nucb1, 0610005C13Rik, Gm45674,
Abcc6, Saal1, Saa4, ENSMUSG00000109624, Gtf2h1, Ldha, Zdhhc13, Gm45041, Csrp3, ENSMUSG00000108950, Prmt3, Slc17a6, Svip, ENSMUSG00000088722, ENSMUSG00000109050, Nipa2, ENSMUSG00000087178, Gm44977, Gabrb3, Ube3a, ENSMUSG00000096110, Gm26097, Gm18908, Snrpn, ENSMUSG00000109006,
ENSMUSG00000093170, Otud7a, 4930554H23Rik, Gm32633, Mir211, Gm44765, Tars3, Snrpa1, Gm44752, Lrrk1, Gm44754, Adamts17, Gm44755, Gm44668, ENSMUSG00000109342, Gm39027, Pgpep1l, Gm44535, Gm24120, Gm44948, Gm44532, ENSMUSG00000089401, Gm37620, Gm30075, Gm44645,
ENSMUSG00000108812, Gm45005, St8sia2, ENSMUSG00000089522, Gm44962, Gm26729, Gm45210, Isg20, ENSMUSG00000103663, ENSMUSG00000108506, Gm44974, Ap3s2, ENSMUSG00000097699, Ttll13, Man2a2, Gm15544, Ndufs6b, Pde8a, Rps17, Cpeb1, ENSMUSG00000109401, ENSMUSG00000093107, Mir1839, Bnc1, Gm44919,
Gm7957, Gm44991, Cemip, ENSMUSG00000109341, Ctxnd1, Vmn2r-ps81, Vmn2r-ps86, Or6aa1, Or14c40, Nox4, Gm44847, Gm25345, Rps13-ps2, Fzd4, ENSMUSG00000030623, Prss23, ENSMUSG00000092071, Gm45793, Gm44861, Gm45159, Gm45161, ENSMUSG00000109037, Gm45200, ENSMUSG00000054061, ENSMUSG00000108528,
Gm44633, Kctd21, Gdpd4, Gm44934, Wnt11, ENSMUSG00000091496, Map6, Slco2b1, Gm18959, Gm17931, ENSMUSG00000099137, Dnajb13, Relt, ENSMUSG00000110195, ENSMUSG00000110301, Phox2a, Gm45313, Gm57190, Trim68, Gm45527, Or51d1, Or51u1-ps1, Or51a6, Or51p1, Or52e51-ps1,
Or52ae9, Or51q1c, ENSMUSG00000082154, Or56b1, Gm17989, ENSMUSG00000073908, Gm45885, Cnga4, Smpd1, Apbb1, Dnhd1, Tpp1, Dchs1, Or2ag14-ps1, Or2d3b, Or6a2, ENSMUSG00000057215, Or5p1, Or5p73, Or5p74-ps1, Or5p78, ENSMUSG00000109406, Stk33, 1700095J03Rik, Snora3,
Gm24888, ENSMUSG00000105232, 4930431P19Rik, Dennd5a, Ampd3, Irag1, Galnt18, Parva, Rassf10, Gm45355, ENSMUSG00000109968, ENSMUSG00000101755, Spon1, Cyp2r1, Gm15500, Gm45017, Gm45033, Tmc7, Gm26147, Gm4083, Acsm4, Thumpd1, Ppp1ccb, Rexo5, Eri2,
Crym, E130201H02Rik, ENSMUSG00000097343, Cog7, Gm44987, Gm44746, Gm30717, Kdm8, Gm4973, 1700123J17Rik, Gm30928, Rabep2, Atp2a1, Sgf29, 2510046G10Rik, Sult1a1, Ypel3, ENSMUSG00000055323, Tbx6, Fimp1, Gm44735, Pagr1a, ENSMUSG00000088660, Spn, Gm18561,
Gm25735, Zfp771, Itgal, Zfp747l1, ENSMUSG00000074184, Gm42715, Snora30, Tmem265, Hsd3b7, ENSMUSG00000108479, Bckdk, Trim72, ENSMUSG00000087530, Tgfb1i1, ENSMUSG00000108614, ENSMUSG00000108481, Gm44647, Plekha1, ENSMUSG00000086108, Mir7061, Htra1, Dmbt1, Gm10584, Gm16764, Lhpp,
Gm15718, Uros, Bccip, ENSMUSG00000108478, Mki67, ENSMUSG00000110078, Gm45280, Ebf3, Gm45397, Dpysl4, ENSMUSG00000098629, Cfap46, Rpl21-ps13, Fuom, Paox, Or6ae1, Or13a19, ENSMUSG00000110257, Or13a28, Or13a20, B4galnt4, Irf7, Gatd1, Cend1, Slc25a22,
Polr2l, Gm45416, Chid1, Muc2, Mir3104, Mob2, Gm45630, ENSMUSG00000066101, Ctsd, Igf2, Igf2os, Gm49394, Ins2, Kcnq1, Gm38321, Gm37364, Cars1, ENSMUSG00000086828, Tnfrsf26, E230032D23Rik, Gm44999, Fgf3, Fgf15, ENSMUSG00000096999, ENSMUSG00000108860,
Cers4, Gm36956, Gm44693, Gpi-ps, Gm30954, Gm45073, Gm44515, ENSMUSG00000064618, Abhd13, Gm44789, ENSMUSG00000085573, ENSMUSG00000110245, Gm33175, Cul4a, Pcid2, Adprhl1, Coprs, Dlgap2, Cln8, Gm37844, Gm45271, Gm45677, Gm25763, Gm40466, Atp7b,
Nek5, ENSMUSG00000097042, Ikbkb, Plat, Nkx6-3, Zmat4, Gm26208, Adam32, Gm45238, Kcnu1, Pomk, Gm45411, Rnf170, Hook3, Gm45692, ENSMUSG00000110345, Plpbp, ENSMUSG00000091154, Adgra2, Got1l1, Tex24, ENSMUSG00000109648, Gm45252, Pofut3, 7420700N18Rik,
Tex15, Gm39157, Leprotl1, Gm45269, Gm29243, Gm45349, Gm8268, Gm34533, Rps12-ps24, Gm18644, Zdhhc2, Mtmr7, Asah1, Frg1, Gm45590, Adam34, AY512931, Gm45458, Gm45512, ENSMUSG00000088629, Snx25, Cfap97, Gm30931, ENSMUSG00000086190, ENSMUSG00000064508,
Wwc2, ENSMUSG00000110624, ENSMUSG00000110480, Gm25830, Spcs3, Spata4, ENSMUSG00000089708, Gm45610, Hand2, ENSMUSG00000110381, Nek1, 1700001D01Rik, Anxa10, Spock3, Gm45461, ENSMUSG00000109818, Sgo2b, Gm23515, Gm26123, Tktl2, Nat2, Gm22018, Gm15656, Gm15654, Gm10033,
ENSMUSG00000111594, Ndufa13, Tm6sf2, Crtc1, Tmem59l, ENSMUSG00000110052, Ifi30, ENSMUSG00000110575, Mir7240, Map1s, Mir1969, ENSMUSG00000101854, Gm35256, Nr2f6, Abhd8, B3gnt3, Gm45543, Klf2, Slc35e1, ENSMUSG00000097000, ENSMUSG00000076199, Gm45821, Prmt9, ENSMUSG00000110382, ENSMUSG00000110057,
Gm30329, Gm8079, Anapc10, Abce1, Usp38, Gm45538, Gm25138, Ucp1, Rln3, Brme1, Cc2d1a, Mir27a, Mir24-2, Mir23a, Gm26532, Mir3074-2, ENSMUSG00000086067, Junb, Man2b1, Gm45317, Cks1brt, Or7c19, ENSMUSG00000084895, Gm10637, Gm27016,
Tent4b, Snx20, Gm17910, Sall1, ENSMUSG00000110304, Irx3, ENSMUSG00000046413, Irx6, Mmp2, Gnao1, Gm30606, ENSMUSG00000093005, Mt4, Mt2, Gm45774, Gm45804, Gm15889, Arl2bp, Polr2c, Usb1, Zfp319, Cfap263, ENSMUSG00000081436, ENSMUSG00000110011, ENSMUSG00000065819,
Cmtm4, Nae1, Ces2c, ENSMUSG00000089748, Gm45725, ENSMUSG00000064494, Phaf1, B3gnt9, E2f4, Tmem208, Fbxl9, Plekhg4, Kctd19, Lrrc36, Atp6v0d1, ENSMUSG00000104168, Carmil2, Gfod2, Nrn1l, Psmb10, Lcat, Slc12a4, ENSMUSG00000054069, Tango6, Utp4,
Derpc, Pdf, ENSMUSG00000102271, Nqo1, ENSMUSG00000110625, D030068K23Rik, Marveld3, Il34, ENSMUSG00000085068, Ddx19a, Mir3473d, Gm45712, Wdr59, ENSMUSG00000110455, Dynlrb2, Atmin, Gcsh, Gm20694, Gan, Cmip, Plcg2, Mphosph6, ENSMUSG00000074065, Gm25200, Kcng4,
Gm45747, Zdhhc7, A130014A01Rik, Gm38379, A330074K22Rik, Gins2, ENSMUSG00000097773, Gm26537, Irf8, Foxc2, Foxl1, Gm45833, ENSMUSG00000098109, Mir7237, Zfp469, Rpl13, ENSMUSG00000064450, ENSMUSG00000069862, ENSMUSG00000097637, Tcf25, Taf5l, Galnt2, Gm15775, Pgbd5, Fsaf1,
Gnpat, Pcnx2, Slc35f3, Coa6, Tarbp1, Rbm34, ENSMUSG00000088580, ENSMUSG00000075864, Gm45860, Kbtbd3, Aasdhppt, Casp4, Ddi1, Mmp1b, Mmp10, Mmp27, Mmp7, Birc3, Gm47001, Gm47002, ENSMUSG00000095068, Kdm4dl, Hephl1, Bkgd, Taf1d,
Gm24455, Gm24299, Gm5119, Fat3, ENSMUSG00000111405, Gm19174, Mbd3l1, Or7g28, Gm7751, Gm45730, Gm45699, Or7e170, Or7h8, Zfp426, Col5a3, Gm53025, Dnmt1, Icam4, Mir1900, Gm47079, ENSMUSG00000111812, Angptl8, Pigyl, Gm48627, Gm48652,
Gm47772, Herpud2, Opcml, ENSMUSG00000085638, Nfrkb, Kcnj1, Gm31871, Gm47777, Gm47785, Gm27165, ENSMUSG00000110774, Tirap, ENSMUSG00000066771, Ddx25, Pus3, Pate10, Gm48391, Tbrg1, Or8b39, Or8c15, Or8n1-ps1, Or8b49, Or8d2, Or8g30, ENSMUSG00000111622,
Or8g50, Scn3b, ENSMUSG00000087047, Gm48277, Gm21915, Gm48288, ENSMUSG00000095118, ENSMUSG00000110747, Mir100, Gm48742, Gm8707, Gm48814, Thy1, Drc12, Gm48604, Upk2, Cd3g, Cd3d, Scn4b, Fxyd6, Bace1, Tagln, Sidt2, Apoc3, Nxpe2,
Zbtb16, Htr3b, Zw10, ENSMUSG00000105991, Drd2, Pts, Gm47077, Pih1d2, Nkapd1, 2310030G06Rik, Gm47828, Fdx1, Ddx10, Chrnb4, Tmem266, 4930563M21Rik, ENSMUSG00000110957, Gm47176, Lingo1, Man2c1, Man2c1os, Gm18996, Scamp5, Cyp1a1, Edc3,
Sema7a, Loxl1, ENSMUSG00000103486, Gm47271, Gm47676, Uaca, Gm5122, Gm34424, ENSMUSG00000111232, Itga11, Calml4, Map2k5, ENSMUSG00000088988, ENSMUSG00000093759, Lctl, Gm23344, ENSMUSG00000093239, Gm47350, Slc51b, Gm55596, Pclaf, Ppib, Gm23428, Gm15563, Ca12,
ENSMUSG00000059237, Aph1c, Gm17098, Lactb, ENSMUSG00000089450, M5C1000I18Rik, ENSMUSG00000096639, Rora, ENSMUSG00000086399, Gtf2a2, Gm47233, Mir5626, ENSMUSG00000111631, Gm37137, ENSMUSG00000098915, Gm7265, Gm27203, ENSMUSG00000102971, Gm37234, Pygo1, Gm27186, Myo5c, ENSMUSG00000109032, Gm48789, ENSMUSG00000105435,
ENSMUSG00000111222, ENSMUSG00000084502, Gm27210, Gm38254, ENSMUSG00000099094, Gm47789, Gm47790, Gm47818, ENSMUSG00000110919, ENSMUSG00000090724, ENSMUSG00000087052, Cgas, Col12a1, Filip1, Gm19228, Gm2087, Gm37307, Gm39384, Elovl4, Bckdhb, Gm36278, 4930554C24Rik, Gm28625, Gm25125, Mrap2,
Gm37374, Gm28231, Gm10163, Snx14, Gm38214, Gm29562, Gm47409, Ankrd34c, Gm29608, Tbc1d2b, Gm22866, Gm2497, Gm5620, Zic4, Plscr4, 4933400C23Rik, Gm29395, Gm16262, Chst2, U2surp, Gm28424, ENSMUSG00000110827, Gm38375, Gm28924, ENSMUSG00000100522,
Gm5371, Rbp2, Gm37113, Gm47147, Gm37637, Foxl2, Foxl2os, 4930422M22Rik, A4gnt, Cldn18, Gm38297, Gm37553, Gm37314, Gm28660, Gm5161, ENSMUSG00000100807, Topbp1, 5830418P13Rik, Bfsp2, Gm37750, Gm46999, ENSMUSG00000100346, Cpne4, Nek11, ENSMUSG00000099373,
Glyctk, Alas1, Rbm15b, Gm17117, 6430571L13Rik, Tusc2, Gm37850, Uba7, Mst1, Apeh, Cimip7, Ccdc71, Arih2, Prkar2a, Celsr3, Tmem89, Mir711, ENSMUSG00000025646, ENSMUSG00000104572, Gm42432, Gm42775, Gm42763, Nbeal2, Gm10030, Rtp3,
Arpp21, Ccr4, Cmtm8, Gpd1l, ENSMUSG00000098127, ENSMUSG00000111564, Gm48007, Gm48038, Azi2, Itga9, Gm2415, Plcd1, Xylb, Gm47320, Wdr48, Gm2449, ENSMUSG00000111498, Gm39456, Gm47064, Gm18101, 1700020M21Rik, Gm17157, ENSMUSG00000110863, Zbtb47, ENSMUSG00000097820,
Ccdc13, Snrk, Gm47126, Gm47128, Gm35501, Gm47136, Tcaim, ENSMUSG00000111163, Gm47159, Scp2-ps2, Ccr2, ENSMUSG00000110834, Mycs, Clcn5, ENSMUSG00000082617, Pim2, Hdac6, Gm6787, Gm14493, Atp6ap2, 1810030O07Rik, Gpr34, ENSMUSG00000081858, Gm14883, Gm5384,
Rgn, Timp1, Uxt, A230072C01Rik, ENSMUSG00000083290, Dock11, Zcchc12, Akap17b, Steep1, Septin6, Rhox7a, Rhox7b, Btg1c, C1galt1c1, ENSMUSG00000080896, Xiap, Xpnpep2, Zdhhc9, Aifm1, Enox2, Igsf1, ENSMUSG00000083399, Firre, Frmd7, Gm14607,
ENSMUSG00000083683, Phf6, Plac1, Rtl8c, Rtl8b, Smim10l2a, Gm2155, Gm23258, Brs3, Fgf13, Atp11c, ENSMUSG00000081729, Mir470, ENSMUSG00000083912, Fmr1, ENSMUSG00000098736, Styx-ps, Cd99l2, Gm14723, Magea4, Magea10, Slc6a8, Plxnb3, Srpk3, Idh3g,
Ssr4, L1cam, Naa10, ENSMUSG00000080829, ENSMUSG00000064981, Dkc1, Smim9, Pls3, Gm23320, ENSMUSG00000084831, ENSMUSG00000088278, Gm14748, Prrg1, Cfap47, Tab3, Gm14762, ENSMUSG00000082832, Pola1, Mir7673, Fam90a1b, Apoo, ENSMUSG00000083789, Ophn1, Yipf6, Awat2,
Gm27510, Gm24577, Tex11, LOC118568451, Il2rg, Zmym3, Gm4779, 8030474K03Rik, Ercc6l, ENSMUSG00000084142, Rps4x, ENSMUSG00000083414, Nap1l2, Gm19200, Gm14848, ENSMUSG00000098743, ENSMUSG00000083502, Mir421, Mir374b, Mir374c, Ftx, ENSMUSG00000099126, Nexmif, Pbdc1, Gm14824,
5330434G04Rik, ENSMUSG00000081081, ENSMUSG00000080380, 2810403D21Rik, Hdx, Mir361, Ube2dnl1, Pabpc5, Gm14946, Nap1l3, ENSMUSG00000082611, ENSMUSG00000088767, ENSMUSG00000083250, Tspan6, Armcx6, 5730412P04Rik, Morf4l2, Gm15009, Cldn2, Dnaaf6, Nup62cl, Mir3475, Gm15077, Col4a6, Gm15268,
Gm23325, Gm25107, Tro, Gm15131, ENSMUSG00000081625, Phf8, Mirlet7f-2, Rragb, Gm15159, ENSMUSG00000085711, Gm15177, Rps6ka3, Adgrg2, Cdkl5, ENSMUSG00000065828, ENSMUSG00000098436, ENSMUSG00000059461, Ctps2, Siah1b, Bmx, Msl3, Gm15261, Gm28587, ENSMUSG00000101666, Uty
